Relations of Saccharomyces cerevisiae SPO11 in curated interaction databases, through Pathway Commons

SPO11 interacts with MEI4 (IntAct) [PMID 17558514]; REC8 (BioGRID) [PMID 19439448]; REV1 (BioGRID) [PMID 23550131].